# MP_INCREASED_NORADRENALINE_LEVEL

Organism: Mus musculus
Source: MSigDB 2026.2.Mm, Mammalian Phenotype Ontology

greater than normal amount of the hormone secreted by the adrenal medulla and acts as a neurotransmitter in the sympathetic peripheral nervous system and in some tracts of the CNS; noradrenaline is the demethylated biosynthetic precursor of epinephrine

Members (26):
- Acvrl1 (activin A receptor, type II-like 1)
- Adipoq (adiponectin, C1Q and collagen domain containing)
- Agrp (agouti related neuropeptide)
- Agtr2 (angiotensin II receptor, type 2)
- Aldh7a1 (aldehyde dehydrogenase family 7, member A1)
- Alkal2 (ALK and LTK ligand 2)
- Arhgef10 (Rho guanine nucleotide exchange factor 10)
- Braf (B-Raf proto-oncogene, serine/threonine kinase)
- C2cd5 (C2 calcium-dependent domain containing 5)
- Cacna1a (calcium channel, voltage-dependent, P/Q type, alpha 1A subunit)
- Chga (chromogranin A)
- Gnas (GNAS complex locus)
- Htr1a (5-hydroxytryptamine (serotonin) receptor 1A)
- Kcnj6 (potassium inwardly-rectifying channel, subfamily J, member 6)
- Kl (klotho)
- Lrtm2 (leucine-rich repeats and transmembrane domains 2)
- Maoa (monoamine oxidase A)
- Pdc (phosducin)
- Pnmt (phenylethanolamine-N-methyltransferase)
- Rora (RAR-related orphan receptor alpha)
- Sgce (sarcoglycan, epsilon)
- Slc6a2 (solute carrier family 6 (neurotransmitter transporter, noradrenalin), member 2)
- Tafa1 (TAFA chemokine like family member 1)
- Vav2 (vav guanine nucleotide exchange factor 2)
- Vav3 (vav guanine nucleotide exchange factor 3)
- Vgf (VGF nerve growth factor inducible)

Exact source: MP:0012575
